Organism: Homo sapiens
Source: DISEASES (Jensen lab), knowledge channel; confidence from 1 to 5

Genes annotated directly (3):
- TAP1 (transporter 1, ATP binding cassette subfamily B member): confidence 5, MedlinePlus
- TAP2 (transporter 2, ATP binding cassette subfamily B member): confidence 5, MedlinePlus
- TAPBP (TAP binding protein): confidence 5, MedlinePlus

Term: ICD10:D816
